# photoreceptor cell R8 of pale ommatidium

Organism: Drosophila melanogaster
Source: Alliance of Genome Resources curated wild-type expression

Photoreceptor cell R8 that is part of a pale ommatidium and expresses Rhodopsin 5 (Wernet and Desplan, 2004). It outputs to TM5c, mostly in layer M3 where it terminates, but also in M1-2 (Karuppudurai et al., 2014) and to Tm20, Mi1, Mi4 and some lamina monopolar neurons of the same column (Takemura et al., 2015). It also outputs onto photoreceptor cell R7 of the same column (Takemura et al., 2008; Takemura et al., 2015), mostly in M3 (Takemura et al., 2008).

Genes expressed here (3):
- wts (warts): (adult stage, in situ reporter) PMID:23989952
- Rh5 (Rhodopsin 5): (adult stage, in situ reporter) PMID:34913436
- melt (melted): (adult stage, in situ reporter) PMID:16143107; (pupal stage, in situ reporter) PMID:16143107

Identifier: FBbt:02000004
Synonyms: pR8; R8p
Parent terms: is a photoreceptor cell R8; part of pale ommatidium
